# Hypoplasia

Organism: Homo sapiens
Source: Harmonizome dataset DisGeNET Gene-Phenotype Associations
Set type: phenotype
Association: gene-phenotype associations curated from genetic association studies
Measurement: genetic association by data aggregation from genome-wide association and other genetic association studies

Genes (476):
ABCA12, ABCC9, ACAN, ACTB, ADAMTSL2, ADGRG1, ADNP, AGA, AGTPBP1, AHCY, ALG12, ALX1, ALX3, ALX4, ANKRD11, ARCN1, ARHGAP31, ARHGEF2, ARSB, ARX, ASNS, ASXL1, ATP6V0A2, ATP6V1B2, ATR,
ATRIP, ATRX, ATXN8, B3GALNT2, B3GALT6, B3GLCT, B3GNT1, BAZ1B, BBS1, BGN, BICD2, BLTP1, BMP2, BMPER, BMPR1B, BPNT2, BPTF, CAMK2G, CASK, CCBE1, CCDC22, CCDC28B, CCDC47, CCDC8, CD96,
CDC45, CDC6, CDCA7, CDK13, CDKL5, CDT1, CENPE, CEP120, CEP55, CERT1, CHD7, CHMP1A, CHN1, CHRNA1, CHRND, CHRNG, CHST3, CHSY1, CHUK, CILK1, CIT, CLIP2, COASY, COG1, COG4,
COL11A1, COL11A2, COL1A1, COL25A1, COL2A1, COL3A1, COL5A1, COL5A2, COLEC11, COMP, CPLANE1, CPT2, CRPPA, CRTAP, CSPP1, CUL4B, CUL7, DCAF17, DDR2, DDX11, DHCR24, DHCR7, DHH, DIMT1, DIS3L2,
DLL4, DOCK6, DOCK7, DPH1, DPM1, DVL1, DVL3, DYM, DYNC1I2, DYNC2H1, DYNC2I1, DYNC2I2, DYNC2LI1, DYRK1A, DZIP1L, EBF3, EDA, EDN1, EED, EFNB1, EIF2AK3, ELN, ENG, EOGT, EP300,
EPG5, ERCC2, EVC, EVC2, EXOC6B, EXOSC3, EXT2, EXTL3, EYA1, EZH2, FAM111A, FAM149B1, FBN1, FBXO11, FCSK, FGD1, FGF10, FGFR1, FGFR2, FGFR3, FH, FIG4, FKRP, FKTN, FLNA,
FLNB, FLVCR2, FMR1, FN1, FOXC1, FOXI1, FRAS1, FREM2, FUZ, FZD2, GABBR2, GABRD, GALNS, GATA6, GDF1, GDF5, GHR, GJA1, GJB2, GJB6, GLB1, GLE1, GLI1, GLI2, GLI3,
GMNN, GMPPB, GNAI3, GNAO1, GNAS, GNPTAB, GPC3, GPC4, GPC6, GPHN, GPX4, GRIP1, GSC, GTF2I, GTF2IRD1, GUSB, HAAO, HDAC4, HDAC6, HDAC8, HERC2, HESX1, HOXA2, HRAS, HTT,
HUWE1, HYLS1, IDUA, IFIH1, IFNGR1, IFT140, IFT172, IFT43, IFT80, IFT81, IGF1R, IGHMBP2, IHH, IKBKG, INPP5E, INPPL1, INTU, IRF2BPL, IRF6, ITPR1, KAT6A, KAT6B, KCNA1, KCNAB2, KCNH1,
KCNJ10, KCNJ2, KCTD7, KDF1, KDM1A, KDM5C, KIAA0753, KIF22, KIF2A, KIF7, KIFBP, KLHL7, KMT2A, KRAS, LAGE3, LAMB1, LAMB2, LARGE1, LAS1L, LBR, LETM1, LFNG, LIFR, LIG4, LIMK1,
LMBR1, LMNA, LMX1B, LONP1, LRP4, LTBP3, MACF1, MAFB, MAGEL2, MANBA, MAP3K7, MAPK8IP3, MAPRE2, MASP1, MAST1, MATN3, MBD5, MBTPS2, MECP2, MED12, MFSD2A, MITF, MKRN3, MKS1, MMP21,
MSX1, MT-ATP6, MYH3, MYMK, NDE1, NDN, NECTIN1, NECTIN4, NEK1, NELFA, NEUROD2, NFIX, NGLY1, NIPBL, NKX3-2, NOG, NOTCH1, NOTCH2, NPAP1, NR5A1, NSD1, NSD2, NSUN2, NUP107, NUP133,
OBSL1, OFD1, OPHN1, ORC1, ORC4, ORC6, OSGEP, PAFAH1B1, PAH, PAM16, PAX3, PBX1, PCLO, PCYT1A, PDE4D, PDE6D, PEX1, PEX6, PHF6, PIEZO2, PIGL, PIGN, PIGP, PIGQ, PITX2,
PKHD1, PLAGL1, PLCB4, PLEC, PLOD1, PLOD3, PNKP, PNPLA6, POC1A, POGZ, POLR1C, POLR1D, POLR3A, POMGNT1, POMK, POMT1, POMT2, POP1, POR, PORCN, PPM1D, PPP1CB, PPP2CA, PRDM16, PRKAR1A,
PSMD12, PTCH1, PTDSS1, PTH1R, QARS1, RAB18, RAB33B, RAB3GAP1, RAB3GAP2, RAC1, RAD21, RBPJ, RECQL4, RELN, RERE, RFC2, RIPK4, RLIM, ROBO3, ROGDI, ROR2, RPGRIP1L, RPL26, RPS19, RPS6KA3,
RSPO2, RUNX2, RYR1, SALL4, SCN2A, SCN4A, SEMA3E, SETBP1, SETD5, SFRP4, SHANK3, SHOC2, SHOX, SHROOM4, SIK1, SIM1, SIX1, SIX5, SKI, SLC16A2, SLC25A22, SLC25A24, SLC26A2, SLC26A4, SLC29A3,
SLC35C1, SLC35D1, SMAD4, SMARCAL1, SMARCE1, SMC1A, SMC3, SMOC1, SNRPN, SON, SOX10, SOX9, SPART, SRD5A2, SRY, STRA6, STT3A, STT3B, STUB1, STXBP1, SUMF1, SUZ12, TBC1D20, TBCE, TBL1XR1,
TBL2, TBX15, TBX3, TBX4, TCOF1, TCTN3, TFAP2A, TMEM216, TMEM94, TMTC3, TOE1, TP53RK, TPRKB, TRAPPC12, TRAPPC2, TREX1, TRIM37, TRIM8, TRIP11, TRPS1, TRPV4, TRRAP, TSEN2, TSEN54, TSPYL1,
TTC21B, TUBA1A, TUBA8, TUBB, TUBB2B, TUBB3, UBE2A, UBR1, USH1G, USP9X, VANGL1, VLDLR, VPS13B, VRK1, WASHC5, WDR19, WDR35, WDR4, WDR73, WDR81, WNT1, WNT3, WNT4, WNT5A, WNT7A,
ZMPSTE24

Link: https://www.disgenet.org/browser/0/1/0/C0948740
